cell body membrane
Gallus gallus, Gene Ontology annotations

The plasma membrane of a cell that bears surface projections such as axons, dendrites, cilia, or flagella, excluding the plasma membrane on cell projections.

Identifier: GO:0044298
Synonyms: cell soma membrane
Parent terms: is a cellular anatomical structure; part of plasma membrane; part of cell body
Child terms with annotated genes: neuronal cell body membrane (9)
Aspect: cellular component
Evidence codes: IEA electronic annotation

Genes annotated directly (1):
- P2RY12 (purinergic receptor P2Y12): located in, IEA

Further genes annotated to more specific terms (9):
- CADM2 (cell adhesion molecule 2)
- DAB2IP (DAB2 interacting protein)
- FLRT1 (fibronectin leucine rich transmembrane protein 1)
- KCNB1 (potassium voltage-gated channel subfamily B member 1)
- KCNC1 (potassium voltage-gated channel subfamily C member 1)
- KCNC2 (potassium voltage-gated channel subfamily C member 2)
- KCNC4 (potassium voltage-gated channel, Shaw-related subfamily, member 4)
- SLC4A8 (solute carrier family 4 member 8)
- SLC6A2 (solute carrier family 6 member 2)
